Organism: Homo sapiens
Source: Enrichr library Elsevier Pathway Collection
Set type: genes taking part in a curated pathway
Resource: http://www.transgene.ru/disease-pathways/

Genes (87):
AKT1 AOC1 CCL11 CCL24 CCL26 CCR3 CD244 CD48 CDC42 CEBPA CEBPB CREBBP CSF2 CXCL8 CYSLTR1 EGOT EPX FCAR FCER1G FCER2 FCGR1A FCGR2A FCGR2B FYN GNA14
GNA15 GNAI1 GNAI2 GNAI3 GNAQ GRB2 HDC IGHE IL13 IL1A IL2 IL3 IL33 IL4 IL5 IL6 INPP5D ITPR1 LAT LAT2 LCP2 LIMK1 LIMK2 LTB4R LTB4R2
LYN MADCAM1 MAP2K1 MAP2K2 MAP3K14 MAP3K8 MAPK1 MAPK3 MYL9 NFATC2 NFKBIA NOS2 PAK1 PARD3 PDPK1 PLCB1 PLCG1 PRG2 PRKCZ PTAFR PTGDR2 RAC1 RAF1 RHOA RNASE2
RNASE3 ROCK1 ROCK2 SIGLEC8 SRC SYK TGFB1 TIAM1 TNF VAV1 VCAM1 VEGFA

Gene list: Eosinophil Activation
